Transcription factor: Tead1 (TEA domain family member 1) (part 1 of 3)
Species: Mus musculus
Database: UniBind robust binding sites
Method: ChIP-seq peaks with a well-placed motif match, within 1000 bases of a transcription start site; from most of the collection's experiments

Genes with a site, most supported first (6039):
Mettl21a, Gm28982, Prkag3, Nuak2, Ppp1r15b, Gm26616, Gm38140, Lgr6, ENSMUSG00000097113, Gm24086, ENSMUSG00000097448, ENSMUSG00000104145, Gm29282, Lhx4, Cep350, ENSMUSG00000102833, Casq1, Ptpn14, Gm37168, ENSMUSG00000094131, Akap12, Ccn2, Rnf126, Tmem259, ENSMUSG00000095615,
Txnrd1, Gm38560, Dusp6, Msrb3, ENSMUSG00000086522, ENSMUSG00000040195, Znrf3, Fbxo48, Eldr, Zrsr1, Mtif2, Maml1, Mir7671, ENSMUSG00000081098, Sparc, Mrpl22, Kctd11, Mir6924, Mir22, Ska2, Prr11, Spag9, Gngt2, Cdk12, Erbb2,
Psmd3, Gm11939, Tubg2, Dusp3, Cfap97d1, Grn, Arf2, Rab10, Matn3, Rock2, Gm48291, Ifrd1, Gm7008, Mir1938, Strn3, ENSMUSG00000113776, Vash1, ENSMUSG00000097081, Inf2, Siva1, Gm35413, Dtnbp1, Fgd3, Ogn, ENSMUSG00000102282,
Gm49223, ENSMUSG00000092116, Map1b, Cdk7, Gm47851, Gpx8, Pelo, Lats2, Gm49361, 9330188P03Rik, ENSMUSG00000115752, Zfp623, Scx, Myh9, Cdc42ep1, Gga1, Tuba1b, Tns2, Rarg, Pcyt1a, Nherf2, Ciao3, Atp6v0e, Prrc2a, Gm17705,
Ppp1r18, ENSMUSG00000087443, Gm20391, Polr1has, Polr1h, ENSMUSG00000089849, Myl12b, ENSMUSG00000117414, Gm41693, Arsi, Tcf4, Rab27b, Rin1, Sipa1, ENSMUSG00000117700, Fen1, Tmem258, Psat1, Gm50277, Ankrd1, Avpi1, Gsto1, Ablim1, Cacul1, Fam107b,
Echdc3, Pfkfb3, Otud1, Nacc2, Tnfaip6, Pkp4, Cwc22, Acp2, ENSMUSG00000086206, ENSMUSG00000099470, Gm13986, Mertk, ENSMUSG00000085640, Samhd1, Slc12a5, Gm52960, Cp, Sec62, ENSMUSG00000097786, Gm29230, Gm43804, Slc33a1, Gm26850, Gm24608, Mir7669,
S100a3, S100a6, Adamtsl4, Ccn1, ENSMUSG00000097183, P3h1, AU022252, Khdrbs1, Phactr4, Gm9768, Gm42675, ENSMUSG00000085352, 5031425E22Rik, Mpv17, Man2b2, Tmem128, Gpat3, Wsb2, Trip6, Pcolce, Gm38232, Fam20c, Gpr146, Mafk, Ttyh3,
Radil, Fscn1, Pdk4, 1700019G24Rik, Cald1, Creb3l2, Hoxa1, Hotairm1, ENSMUSG00000098537, Vamp5, Capg, ENSMUSG00000107440, Aup1, Htra2, Vmn1r40, Raf1, ENSMUSG00000107994, Tmcc1, Lrtm2, Tead4, Emp1, ENSMUSG00000087302, ENSMUSG00000107964, ENSMUSG00000109830, Kptn,
Ppp1r13l, Polr1g, Nectin2, Plekhg2, Mrps12, Sars2, Psmd8, Plekha4, Gm10974, Gm44686, Serpinh1, ENSMUSG00000099137, Mical2, Tead1, ENSMUSG00000085945, Tspan4, Gm14376, Gm32540, Ing1, Upf3a, Pomk, 7420700N18Rik, Gm45469, Gm38414, Clcn3,
ENSMUSG00000118643, Phaf1, Gm26759, Irf2bp2, ENSMUSG00000110498, Zfp317, Tmed1, Gm47716, Ets1, ENSMUSG00000111511, Cryab, Hspb2, Gm47175, Plscr2, Zbtb38, Amotl2, Gpx1, Gm24259, Gpd1l, Ctnnb1, Zbtb47, ENSMUSG00000097820, Mrpl15, Lypla1, Gm37988,
ENSMUSG00000090031, Vcpip1, Gm39590, ENSMUSG00000088916, Sgk3, Cspp1, Lactb2, Terf1, Rpl7, Gm38342, Ube2w, Eloc, D030040B21Rik, Ly96, Mcm3, Gm20587, Paqr8, 6720483E21Rik, B3gat2, Lmbrd1, Phf3, Prim2, 1700001G17Rik, Gm38173, Rab23,
Dst, Ptpn18, Fam168b, Gm38049, Ankrd23, Actr1b, Unc50, Coa5, ENSMUSG00000089767, Tsga10, Gm26805, Lipt1, Mrpl30, Mitd1, Rev1, ENSMUSG00000102984, ENSMUSG00000103531, Rpl31, Cnot11, Map4k4, Il1r1, Il18rap, Gm29610, Nck2, Uxs1,
Tpp2, Poglut2, Bivm, Ercc5, Gulp1, Col5a2, Gm28151, Slc39a10, Gls, Nab1, Pms1, Osgepl1, Asnsd1, Gm28551, Asdurf, Stk17b, Mir7681, Ccdc150, Mob4, Plcl1, Maip1, Tyw5, Sgo2a, Bzw1, Ppil3,
Nif3l1, Ndufb3, Hycc2, ENSMUSG00000100202, Gm20257, Cflar, Casp8, Tmem237, ENSMUSG00000097573, Cdk15, Gm37737, Fzd7, Nop58, Bmpr2, Gm37531, Wdr12, Nbeal1, Cyp20a1, Abi2, ENSMUSG00000082160, ENSMUSG00000101188, Pard3bos3, Ino80d, Ino80dos, Idh1,
Gm28925, Gm37755, Ikzf2, Atic, ENSMUSG00000094655, Xrcc5, Tmbim1, Ctdsp1, Zfp142, Bcs1l, Ttll4, Ankzf1, Atg9a, Gmppa, Acsl3, Utp14b, Scg2, Mrpl44, Cul3, Dock10, Irs1, Gm36999, Agfg1, ENSMUSG00000093782, Trip12,
Fbxo36, Cops7b, Eif4e2, Efhd1os, Inpp5d, Usp40, Trpm8, ENSMUSG00000099848, Gm36970, Ramp1, ENSMUSG00000100253, Per2, Asb1, Otos, Ankmy1, Dusp28, Capn10, Gpr35, Pask, Ppp1r7, Farp2, Stk25, Gm28536, Dtymk, Ing5,
Macir, Gm53038, Relch, Pign, Gm37779, Zcchc2, Gm7160, Phlpp1, Gm20753, ENSMUSG00000100247, ENSMUSG00000054006, Bcl2, Kdsr, Tsn, Nifk, Clasp1, Tmem177, Tmem37, ENSMUSG00000101386, Ddx18, Nckap5, Mgat5, Zranb3, R3hdm1, Mcm6,
Dars1, Cd55, ENSMUSG00000085526, Gm37283, Mapkapk2, Dyrk3, Rassf5, Gm37954, Ctse, Rab29, Elk4, Slc60a1, Gm37120, Dstyk, Rbbp5, 6030442K20Rik, Mdm4, Gm29257, Snrpe, Zbed6, Zc3h11a, Gm37368, Gm1627, Cyb5r1, Adipor1,
Klhl12, Gm37935, Ppp1r12b, Ube2t, Ptprv, Ptpn7, Arl8a, Rnpep, Lmod1, Csrp1, Phlda3, Gm37014, Kif21b, Gm15850, Camsap2, Ddx59, 9230116N13Rik, ENSMUSG00000104118, Gm37101, Dennd1b, Gm37045, Glrx2, Brinp3, ENSMUSG00000096851, Rnf2,
ENSMUSG00000103238, Nmnat2, Dhx9, Rnasel, C230024C17Rik, Rgsl1, A830008E24Rik, BC034090, Tor1aip2, Axdnd1, Abl2, Fam20b, ENSMUSG00000049881, Rasal2, Sec16b, Mrps14, Cacybp, 4933417C20Rik, Gm38329, Rabgap1l, Zbtb37, Gas5, Gm26224, Gm22357, Gm22489,
Gm37634, Cenpl, Dars2, Prdx6, Pigc, Gm38304, 2810442N19Rik, Prrc2c, ENSMUSG00000092188, Gorab, Scyl3, Sell, Nme7, Blzf1, Gm20743, Gm32569, Sft2d2, Gm38190, Tiprl, ENSMUSG00000087886, Rcsd1, ENSMUSG00000102363, Mgst3, Pbx1, Nuf2,
Hsd17b7, 3110045C21Rik, Ddr2, Uap1, Gm37748, Atf6, ENSMUSG00000053925, Fcgr2b, Mpz, Sdhc, Tomm40l, Dedd, Arhgap30, Slamf7, Vangl2, Dcaf8, Igsf8, Gm7804, Tagln2, Ifi209, Ifi204, Ifi211, Spta1, Fh1, Opn3,
Chml, Gm38053, Adss2, ENSMUSG00000086350, Gm38300, Smyd3, Tfb2m, Cnst, Ahctf1, ENSMUSG00000073486, Coq8a, Psen2, Parp1, Gm38293, Pycr2, Ephx1, Gm37431, Nvl, Cnih4, Gm5533, 1700056E22Rik, ENSMUSG00000104419, Mtarc2, Rab3gap2, Eprs1,
ENSMUSG00000097261, Spata17, Gpatch2, Angel2, Vash2, Tatdn3, Nsl1, ENSMUSG00000103114, Gm37432, Lpgat1, Nek2, Gm38037, Rcor3, Sertad4, Gm15867, Lamb3, Hsd11b1, Gm38118, Mir3962, Plekhg1, Dcph1, Syne1, ENSMUSG00000096553, Myct1, Fbxo5,
Ulbp1, Sash1, ENSMUSG00000112146, Fbxo30, ENSMUSG00000097007, Gm7525, B230208H11Rik, Stx11, Phactr2, Hivep2, Gm47760, Cited2, Txlnb, Heca, Abracl, Nhsl1, Tnfaip3, Il20ra, Pex7, ENSMUSG00000110967, Hbs1l, Sgk1, Mir7663, LOC139637970, Slc18b1,
Taar7f, Stx7, ENSMUSG00000081259, Enpp3, ENSMUSG00000111970, Epb41l2, Arhgap18, Gm30228, Ptprk, Echdc1, ENSMUSG00000110830, Cenpw, Hddc2, Rsph4a, Rwdd1, Gm48045, Calhm5, Calhm6, Gm26564, Frk, ENSMUSG00000097742, Gm31378, Traf3ip2, Gm16364, Gtf3c6,
ENSMUSG00000065870, Snord3a, Cdk19, ENSMUSG00000038491, Wasf1, Cdc40, Zbtb24, Mical1, Cd164, Cep57l1, Sesn1, Foxo3, Snx3, Ostm1, Sec63, ENSMUSG00000111293, Pdss2, Bend3, 1700027J07Rik, Qrsl1, Rtn4ip1, Crybg1, ENSMUSG00000075162, Prep, Gm47017,
Ascc3, Gm40646, Gopc, Rps19-ps10, Nus1, Cep85l, Gm47641, Mcm9, Man1a, Gm16998, Gja1, Gm36595, Lims1, Ccdc138, Edar, Sh3rf3, ENSMUSG00000055958, Gm23223, Septin10, Sowahc, Gm53043, Mcu, ENSMUSG00000071280, Micu1, Dnajb12,
Chst3, Psap, ENSMUSG00000112592, Gm48086, Tysnd1, Mir7662, Hk1, Hk1os, Srgn, Ddx50, Gm26479, Slc25a16, Sirt1, Dnajc12, Ctnna3, Jmjd1c, Gm49454, Ado, ENSMUSG00000112619, 4930543I11Rik, Arid5b, Tmem26, Cdk1, Ank3, Mrln,
ENSMUSG00000052426, Gm48023, Bicc1, ENSMUSG00000112566, Tfam, Snrpd3, Gucd1, Cabin1, Gstt3, Gm20441, Gstt2, Smarcb1, Pcnt, Slc19a1, Pttg1ip, Ube2g2, Cfap410, Gm47976, Rrp1, Pdxk, Hacl2, Syde1, ENSMUSG00000112021, Gm47015, Mier2,
Tpgs1, Cdc34, Polrmt, Fstl3, Prss57, Palm, Ptbp1, Cnn2, Abca7, Sbno2, Atp5f1d, Midn, Cirbp, Gamt, 2310011J03Rik, Adamtsl5, Mbd3, Klf16, Abhd17a, Gm29093, Csnk1g2, Mknk2, Izumo4, Ap3d1, Sppl2b,
Timm13, Lmnb2, Gng7, Dapk3, Hmg20b, Ncln, Gna15, Tle6, BC025920, Sirt6, Ankrd24, Uqcc6, Washc4, Nuak1, Gm47962, Ckap4, Tcp11l2, Pwp1, Prdm4, Fbxo7, ENSMUSG00000097692, 1810014B01Rik, Hsp90b1, Ttc41, ENSMUSG00000092686,
ENSMUSG00000054027, Igf1, Gm30073, Washc3, Arl1, Gm4925, Utp20, Gas2l3, Slc17a8, Actr6, Slc25a3, Cdk17, Mir1931, Elk3, Metap2, Vezt, Gm49628, Ndufa12, Gm16155, Tmcc3, Gm48868, Gm48880, Cradd, Socs2, 5730420D15Rik,
Mrpl42, Eea1, Gm8601, Epyc, Gm48687, Poc1b, Galnt4, Gm48768, ENSMUSG00000055108, ENSMUSG00000112544, ENSMUSG00000112082, Gm34983, Gm18409, Cep290, Tmtc3, Rlig1, Ccdc59, Mettl25, Ppp1r12a, Gm36283, Csrp2, Gm48851, ENSMUSG00000112706, Gm19005, Krr1,
Glipr1, Atxn7l3b, ENSMUSG00000097185, Rab21, ENSMUSG00000112301, Tmem19, ENSMUSG00000093404, Rab3ip, ENSMUSG00000112627, D630029K05Rik, Frs2, Lyz2, Cpsf6, Slc35e3, Grip1, Llph, Gns, Gm50454, Tbk1, Xpot, Gm47582, Ppm1h, Mirlet7i, ENSMUSG00000112237, Lrig3,
Gm47972, Ctdsp2, Eef1akmt3, Cdk4, Tspan31, A730063M14Rik, Os9, B4galnt1, Arhgef25, Dctn2, Mbd6, ENSMUSG00000092593, Mars1, ENSMUSG00000098057, R3hdm2, Stat6, Prim1, Naca, Ptges3, Atp5f1b, ENSMUSG00000111947, Rbms2, Spryd4, Timeless, Apon,
Stat2, Pan2, Cs, Nabp2, Myl6, Erbb3, Rps26, Suox, Cdk2, Pmel, Mmp19, Tmem198b, Dnajc14, Limk2, ENSMUSG00000088519, Selenom, Smtn, ENSMUSG00000098503, ENSMUSG00000098948, Slc35e4, Pes1, Gal3st1, Sf3a1, Ccdc157, Ascc2,
Zmat5, Nf2, Gas2l1, Emid1, Ccdc117, Urgcp, Ube2d-ps, Polm, Aebp1, Nudcd3, A730071L15Rik, Ppia, Gm22123, ENSMUSG00000086839, Purb, Hus1, Gm11998, Ikzf1, ENSMUSG00000085652, Fignl1, Pno1, Dnaaf10, C1d, Gm12022, Meis1,
Actr2, Ugp2, Gm12043, Wdpcp, Mdh1, Otx1, Ehbp1, ENSMUSG00000085803, Gm12055, B3gnt2, ENSMUSG00000085665, Usp34, Pus10, Pex13, ENSMUSG00000055010, Gm12066, Vrk2, ENSMUSG00000068314, Efemp1, Ccdc88a, Gm12092, Rtn4, Gm12094, Eml6, Sptbn1,
Gm8098, Acyp2, ENSMUSG00000085772, Rhbdf1, Mpg, Ubtd2, Rars1, Mat2b, Nudcd2, Hmmr, ENSMUSG00000045877, Pwwp2a, Ttc1, Ublcp1, Rnf145, Gm37312, Clint1, Thg1l, Adam19, Sgcd, Gm16170, Ifi47, Mgat1, Sqstm1, Mgat4b,
Canx, Hnrnph1, Rufy1, Phykpl, Nhp2, Rmnd5b, Trappc2b, Jade2, Gm12205, 9530068E07Rik, Rad50, Rapgef6, Tnip1, Anxa6, Gm2a, Atox1, Gemin5, Zfp672, ENSMUSG00000087347, Or2t44, Rnf187, H2bc27, Trim17, H2ac25, H2bc26,
ENSMUSG00000106175, Arf1, Snap47, Jmjd4, Nlrp3, Mprip, Flcn, ENSMUSG00000087249, Cops3, Pemt, ENSMUSG00000098502, Alkbh5, Llgl1, Top3a, Smcr8, Shmt1, Natd1, Map2k3, Map2k3os, Gm45605, Mapk7, Akap10, Specc1, ENSMUSG00000081340, Cenpv,
Trpv2, Lrrc75a, Mmgt2, Zfp287, ENSMUSG00000086674, Trim16, ENSMUSG00000086677, ENSMUSG00000085532, Arhgap44, Map2k4, Zkscan6, Stx8, Cfap52, Mir6406, Slc25a35, Aurkb, Borcs6, Per1, Aloxe3, Cntrob, Trappc1, Cyb5d1, Naa38, Tmem88, Wrap53,
Trp53, Mpdu1, Mir1934, Eif4a1, Senp3, Tnfsf13os, Polr2a, Chrnb1, Plscr3, Acap1, Gps2, Slc2a4, Ctdnep1, Elp5, ENSMUSG00000105100, Dvl2, Slc16a13, Med11, Gm12317, Pld2, ENSMUSG00000072768, Mink1, Slc25a11, Rnf167, Pfn1,
Spag7, Kif1c, Inca1, Zfp3, Scimp, Dhx33, Derl2, Mis12, Pimreg, Med31, 4930563E22Rik, Ankfy1, Zzef1, Cyb5d2, Ncbp3, Tax1bp3, Emc6, Mettl16, Hic1, Ovca2, Mir22hg, Mir3971, Inpp5k, Myo1c, Gm16075,
Rflnb, Dbil5, Gemin4, Glod4, Mrm3, Timm22, Gm12341, Cpd, Coro6, Ankrd13b, Nufip2, Myo18a, Pipox, Phf12, Dhrs13, Dhrs13os, Flot2, Eral1, Traf4, Nek8, Tlcd1, Rpl23a, ENSMUSG00000065676, Rab34, Aldoc,
Unc119, Slc46a1, Ift20, Tnfaip1, Nlk, Ccnq, Wsb1, Utp6, Atad5, Tefm, Rnf135, 5730455P16Rik, Cdk5r1, ENSMUSG00000109297, Ccl2, Gm17268, Rffl, Rad51d, Slfn9, Slfn8, Slfn3, ENSMUSG00000083161, ENSMUSG00000064856, Ap2b1, Ccl9,
E230016K23Rik, Ccl6, Ddx52, Synrg, Dusp14, Lhx1, Myo19, Pigw, Usp32, Chct1, Appbp2os, Appbp2, Ppm1d, Bcas3, Mir5110, Brip1, Brip1os, Vmp1, Ptrh2, Cltc, Ypel2, Gm22387, Ppm1e, Rad51c, Tex14,
ENSMUSG00000095969, ENSMUSG00000096205, ENSMUSG00000088184, ENSMUSG00000098943, ENSMUSG00000105025, ENSMUSG00000098641, ENSMUSG00000104896, ENSMUSG00000098925, ENSMUSG00000105115, Mtmr4, Supt4a, Dynll2, Srsf1, Gm11508, ENSMUSG00000018378, Coil, 2210409E12Rik, Gm11496, Cox11, Stxbp4, Nme1, Nme1-nme2, Cacna1g, Mrpl27, Eme1,
Itga3, Dlx4, Kat7, Gm11520, Slc35b1, Gm29477, Spop, Phb1, Phospho1, Abi3, Snf8, Ttll6, ENSMUSG00000099107, Cbx1, Nfe2l1, Copz2, Mir152, Sp2, Scrn2, Osbpl7, Gm11574, Tbkbp1, Mrpl45, Gm11594, Arhgap23,
Psmb3, Pip4k2b, Mir8102, Cwc25, Snora21, Rpl23, Lasp1, B230217C12Rik, Cacnb1, Gm11629, Fbxl20, Med1, Stard3, 1700003D09Rik, Nr1d1, Msl1, Rara, Igfbp4, Ccr7, Krt10, Krtap1-5, Gm52966, Fkbp10, P3h4, Klhl11,
Acly, Odad4, Dnajc7, Nkiras2, Ghdc, Stat3, Cavin1, Coasy, Plekhh3, Coa3, Cntd1, Aarsd1, Ifi35, Nbr1, Brca1, ENSMUSG00000064702, ENSMUSG00000065251, ENSMUSG00000065944, Etv4, ENSMUSG00000085594, 4930417O22Rik, Hrob, Slc25a39, Gpatch8, ENSMUSG00000086283,
Ccdc43, ENSMUSG00000084375, ENSMUSG00000086162, Gjc1, Plcd3, Acbd4, Hexim1, Hexim2, Map3k14, ENSMUSG00000078635, Arhgap27, ENSMUSG00000085733, ENSMUSG00000106014, Tanc2, Dcaf7, Map3k3, Ddx42, Ccdc47, Ftsj3, Psmc5, Smarcd2, Cd79b, Snord104, Gm22711, ENSMUSG00000105884,
Polg2, Ddx5, Cep95, 1810010H24Rik, Bptf, Pitpnc1, Helz, Gm11656, Cep112, Rgs9, Wipi1, Prkar1a, Abca9, Abca5, Gm11674, Sox9, ENSMUSG00000087259, Cog1, Dnai2, Nherf1, Fdxr, Nup85, Mif4gd, Caskin2, Tsen54,
Itgb4, Galk1, H3f3b, Unc13d, Wbp2, Trim47, Fbf1, Exoc7, Foxj1, Prpsap1, Snhg16, St6galnac2, Srsf2, Mfsd11, Gm11731, Snhg20, ENSMUSG00000088529, Mir6516, Sec14l1, Septin9, Tnrc6c, Afmid, Tk1, Birc5, Socs3,
Mir1932, Baiap2, Gm11767, Bahcc1, Actg1, ENSMUSG00000093264, Mir6935, P4hb, Arhgdia, ENSMUSG00000102881, Alyref, Anapc11, Npb, Sirt7, Mir6936, Pycr1, Cbr2, Cybc1, Narf, Foxk2, Wdr45b, Fn3krp, Metrnl, Asxl2, 1110002L01Rik,
Dtnb, Dnajc27, Cenpo, Ptrhd1, Sf3b6, Atad2b, Ldah, ENSMUSG00000112694, Laptm4a, Wdr35, 1700022H16Rik, Rdh14, Rad51ap2, Gm4804, Gm48558, Gm36372, Gm36495, Odc1, Gm22748, Cpsf3, Gm25821, Adam17, Gm49586, Klf11, Rrm2,
Id2, Gm47705, Rnaseh1, Cbll1, Gm29541, Bcap29, Dus4l, Cog5, Hbp1, F730043M19Rik, Atxn7l1, Polr1f, ENSMUSG00000114141, Gm25438, Arl4a, Arl4aos, Dock4, Zfp277, Heatr5a, Arhgap5, ENSMUSG00000064489, ENSMUSG00000096349, Cfl2, ENSMUSG00000113209, Ppp2r3c,
Prorp, Psma6, Nfkbia, ENSMUSG00000112348, Ralgapa1, ENSMUSG00000046747, ENSMUSG00000092949, Brms1l, Gm2649, Gemin2, Mia2, Gm527, Klhl28, Togaram1, Fkbp3, Fancm, Gm47870, Mis18bp1, Rps29, ENSMUSG00000099021, ENSMUSG00000105788, ENSMUSG00000106279, Klhdc1, 5830428M24Rik, Sav1,
3110056K07Rik, Jkamp, L3hypdh, Pcnx4, Mnat1, D830013O20Rik, Gm39473, Wdr89, Syne2, Esr2, Mthfd1, Gm47525, Plekhg3, Mir5135, Fut8, ENSMUSG00000112150, Gphn, Gm48226, Pals1, Atp6v1d, Eif2s1, Tmem229b, Zfyve26, Zfp36l1, ENSMUSG00000112545,
ENSMUSG00000097729, Actn1, Erh, Slc39a9, Susd6, Gm47941, Srsf5, ENSMUSG00000112880, Dpf3, Zfyve1, Rbm25, Riox1, Gm26571, Acot2, Dnal1, Ptgr2, Abcd4, Isca2, Npc2, Ltbp2, Fcf1, Arel1, Ylpm1, Dlst, Acyp1,
Zc2hc1c, Jdp2, Gm47863, Tgfb3, Gm48008, Gpatch2l, Irf2bpl, Cipc, Ahsa1, Vipas39, ENSMUSG00000106561, Slirp, ENSMUSG00000079036, Adck1, Gm5655, Ptpn21, Gm47116, Foxn3, Gm10433, Gm48296, Calm1, Ttc7b, Rps6ka5, Dglucy, Ccdc88c,
Ppp4r3a, D130020L05Rik, Fbln5, Lgmn, Asb2, Ddx24, Dicer1, Syne3, Vrk1, Ccnk, Setd3, Evl, Yy1, Gm34220, Wars1, Wdr25, Gm26912, Zfp839, Eif5, Coa8, Bag5, Zfyve21, Xrcc3, Ppp1r13b, Rd3l,
Tmem179, ENSMUSG00000103898, Clba1, Cdca4, ENSMUSG00000113830, Brf1, Crip2, Ighj4, Ighv14-3, Ighv9-2, Ighv9-3, Ighv9-4, ENSMUSG00000076688, Ighv1-12, Ighv8-3, Ighv8-6, Ighv8-7, Gm30948, Ighv8-9, ENSMUSG00000106325, ENSMUSG00000076731, Ighv8-13, ENSMUSG00000091087, Itgb8, ENSMUSG00000113259,
Akr1e1, ENSMUSG00000094772, ENSMUSG00000053499, Klf6, Pitrm1, Idi1, Gm48574, ENSMUSG00000097009, Mtr, Lgals8, Psma2, Mrpl32, A530046M15Rik, Inhba, Trgj1, Trgv3, Stard3nl, Gm42683, Gpr141, Elmo1, Zscan26, ENSMUSG00000082396, H2ac13, H3c10, ENSMUSG00000105014,
H2bc14, H4c11, H2ac15, H2bc15, ENSMUSG00000105580, Prss16, Gm11292, H2bc11, Gm48356, Vmn1r210, Zfp322a, ENSMUSG00000113440, Btn1a1, H4c6, H3c6, H3c4, H4c4, H4c3, H2bc3, H2ac5-ps, ENSMUSG00000106595, H2ac4, ENSMUSG00000106203, H3c2, H4c1,
H3c1, Cmah, ENSMUSG00000084788, Ripor2, Mrs2, Prl6a1, Cdkal1, E2f3, Uqcrfs1, Irf4, Exoc2, ENSMUSG00000056257, A530084C06Rik, Foxc1, Gmds, ENSMUSG00000113965, D930007J09Rik, Serpinb1a, Serpinb1-ps1, Gm11382, Serpinb6b, Serpinb9d, Serpinb9e, Serpinb9f, Serpinb9g,
Gm25043, Gm6093, Gm47916, Ripk1, Serpinb6a, 4930447K03Rik, Tubb2b, Fam50b, Eci2, Gm47730, ENSMUSG00000114828, Rreb1, ENSMUSG00000114525, ENSMUSG00000114638, Eef1e1, Slc35b3, ENSMUSG00000096932, Gcnt2, Pak1ip1, A730081D07Rik, Nedd9, Gm26877, Gm48570, Hivep1, Tbc1d7,
Nol7, Ranbp9, Mcur1, Gmpr, Id4, A330048O09Rik, ENSMUSG00000097375, Ninj1, Susd3, Bicd2, Ippk, Omd, Cenpp, Nol8, Gm48052, Spin1, Secisbp2, Gadd45g, Gm26651, Syk, Gm48548, 4833439L19Rik, Cltb, Zfp346, Rab24,
Mxd3, Lman2, Dok3, B230219D22Rik, Smad5, ENSMUSG00000098328, ENSMUSG00000098614, ENSMUSG00000098732, Klhl3, Hnrnpa0, 1700066J03Rik, Idnk, Gm48295, ENSMUSG00000021557, ENSMUSG00000114526, Naa35, Golm1, Isca1, ENSMUSG00000089875, Gm48384, Gm48397, A530065N20Rik, Gas1, 4930486L24Rik, Ctla2b,
Gm49392, Gm47584, ENSMUSG00000113257, Gm47585, Gm47602, Fancc, Ptch1, Gm47513, Zfp367, Ctsl, Slc71a2, ENSMUSG00000110393, Zfp369, Zfp708, Gm28557, Zfp458, F630042J09Rik, Zfp457, Zfp595, Zfp874a, Gm38307, Zfp874b, Zfp58, Zfp87, Gm26965,
Zfp85, ENSMUSG00000052909, Zfp273, Fastkd3, Mtrr, Tent4a, Srd5a1, Nsun2, Mrpl36, Clptm1l, Cep72, Pdcd6, Zfp72, ENSMUSG00000112964, Zfp825, Gm49763, Erap1, Cast, Ell2, Gm48302, Rhobtb3, Gpr150, ENSMUSG00000092732, Mctp1, Arb2a,
Arrdc3, ENSMUSG00000089827, ENSMUSG00000114554, 9330111N05Rik, Gm4211, Gm55122, Tmem161b, A230107N01Rik, Ccnh, Rasa1, Rps23, Atg10, Ssbp2, Zcchc9, Fam151b, Zfyve16, Serinc5, A630019I02Rik, Tent2, Homer1, Jmy, Arsb, Gm47210, Gm47216, Gm15907,
Tbca, Zbed3, ENSMUSG00000113631, Iqgap2, Poc5, Polk, Cert1, Gm48133, Gm48609, Gm5086, Btf3, Gm9828, Gm29501, Tnpo1, Smn1, Rad17, ENSMUSG00000052293, ENSMUSG00000078941, Ccdc125, Ccnb1, Pik3r1, Cd180, Mast4, Nln, Sgtb,
Adamts6, ENSMUSG00000042590, Dimt1, AI197445, Smim15, Elovl7, Plk2, Gpbp1, Mier3, Gm15287, ENSMUSG00000114656, Il6st, Il31ra, Cspg4b, ENSMUSG00000088814, Arl15, Ndufs4, Parp8, Gm17509, Nnt, ENSMUSG00000116207, Paip1, Hmgcs1, Zbtb35, Tcstv4,
Rpp14, Pxk, Ptprg, Gm15913, Atxn7, Il3ra, Gm48860, ENSMUSG00000114476, Gm47743, Oxsm, Gm47794, Ngly1, Top2b, Gm48163, Gm21738, Ecd, Fam149b, ENSMUSG00000114937, Anxa7, Ppp3cb, 1810062O18Rik, Synpo2l, Sec24c, Chchd1, ENSMUSG00000095087,
ENSMUSG00000097577, Zswim8, Plau, Ap3m1, Adk, Dusp13b, Samd8, Gm37590, Gm26660, Gm32307, ENSMUSG00000114922, Arf4, ENSMUSG00000090861, Pde12, ENSMUSG00000096052, Mir7672, Appl1, Hesx1, Tasor, Actr8, Dcp1a, Tkt, ENSMUSG00000114553, Rft1, Mustn1,
Uqcc5, Nt5dc2, Bap1, Phf7, Sh3bp5, Dph3, Oxnad1, Ncoa4, Ercc6, 3425401B19Rik, Gm28651, Arhgap22, Npy4r, Ccser2, Gpr15lg, Tspan14, Styx, Gnpnat1, ENSMUSG00000115275, Ddhd1, Mir5131, Gm15221, 4933425B07Rik, Gm49319, Gmfb
